Gene set: hypoplasia of the capital femoral epiphysis
Species: Homo sapiens
Database: Harmonizome dataset HPO Gene-Disease Associations
Description: Underdevelopment of the proximal epiphysis of the femur. (Human Phenotype Ontology, HP_0003090)
Link: http://compbio.charite.de/hpoweb/showterm?id=HP:0003090
Set type: phenotype
Association: gene-phenotype associations by mapping disease genes to disease phenotypes
Measurement: association by data aggregation

Genes (9):
ADAMTSL2, CHST3, TRAPPC2, SMARCAL1, IFT140, CDC6, MATN3, PLOD3, KIF22
